# RO1162009-000

Organism: Homo sapiens
Source: Probes & Drugs

Targets (5):
- CDC42BPG (CDC42 binding protein kinase gamma): inhibitor; biochemical pActivity 5.9
- MAPK11 (mitogen-activated protein kinase 11): inhibitor; biochemical pActivity 6.3
- MAPK14 (mitogen-activated protein kinase 14): biochemical pActivity 5.67; cellular pActivity 6.29
- MAPKAPK2 (MAPK activated protein kinase 2): inhibitor; biochemical pActivity 5.87
- TNK2 (tyrosine kinase non receptor 2): inhibitor; biochemical pActivity 5.96
